Organism: Homo sapiens
Source: Harmonizome dataset DISEASES Text-mining Gene-Disease Association Evidence Scores
Set type: disease
Association: gene-disease associations from automated text-mining of biomedical literature
Measurement: association by text-mining

Genes (142):
- FGF2 (fibroblast growth factor 2)
- VEGFA (vascular endothelial growth factor A)
- HBA1 (hemoglobin subunit alpha 1)
- HBA2 (hemoglobin subunit alpha 2)
- LYVE1 (lymphatic vessel endothelial hyaluronan receptor 1)
- FLT1 (fms related receptor tyrosine kinase 1)
- COL18A1 (collagen type XVIII alpha 1 chain)
- SERPINF1 (serpin family F member 1)
- THBS1 (thrombospondin 1)
- VEGFC (vascular endothelial growth factor C)
- MMP9 (matrix metallopeptidase 9)
- MMP2 (matrix metallopeptidase 2)
- KRT3 (keratin 3)
- ADAMTS1 (ADAM metallopeptidase with thrombospondin type 1 motif 1)
- TSPO (translocator protein)
- ABLIM1 (actin binding LIM protein 1)
- CYP4B1 (cytochrome P450 family 4 subfamily B member 1)
- KLHL20 (kelch like family member 20)
- ROBO4 (roundabout guidance receptor 4)
- LIMD2 (LIM domain containing 2)
- EPHB1 (EPH receptor B1)
- VAX2 (ventral anterior homeobox 2)
- UNC5B (unc-5 netrin receptor B)
- FGF1 (fibroblast growth factor 1)
- SCARB1 (scavenger receptor class B member 1)
- FBXO7 (F-box protein 7)
- SCARB2 (scavenger receptor class B member 2)
- UNC5D (unc-5 netrin receptor D)
- CD36 (CD36 molecule (CD36 blood group))
- KDR (kinase insert domain receptor)
- ANGPT1 (angiopoietin 1)
- ESAM (endothelial cell adhesion molecule)
- ELF2 (E74 like ETS transcription factor 2)
- PLCB2 (phospholipase C beta 2)
- RYBP (RING1 and YY1 binding protein)
- VAX1 (ventral anterior homeobox 1)
- S100A13 (S100 calcium binding protein A13)
- IRS1 (insulin receptor substrate 1)
- IL1RN (interleukin 1 receptor antagonist)
- PLG (plasminogen)
- KRT15 (keratin 15)
- EFNA2 (ephrin A2)
- EFNB1 (ephrin B1)
- ELF5 (E74 like ETS transcription factor 5)
- ADGRB1 (adhesion G protein-coupled receptor B1)
- CD160 (CD160 molecule)
- ITGAM (integrin subunit alpha M)
- IL1A (interleukin 1 alpha)
- GLB1 (galactosidase beta 1)
- DLL4 (delta like canonical Notch ligand 4)
- UNC5A (unc-5 netrin receptor A)
- CXCL1 (C-X-C motif chemokine ligand 1)
- EFNB2 (ephrin B2)
- S100A4 (S100 calcium binding protein A4)
- CX3CR1 (C-X3-C motif chemokine receptor 1)
- CRYBA4 (crystallin beta A4)
- SEMA7A (semaphorin 7A (JohnMiltonHagen blood group))
- ICAM1 (intercellular adhesion molecule 1)
- IL1B (interleukin 1 beta)
- UNC5C (unc-5 netrin receptor C)
- SAA4 (serum amyloid A4, constitutive)
- GPR135 (G protein-coupled receptor 135)
- TGFB1 (transforming growth factor beta 1)
- FASLG (Fas ligand)
- VASH1 (vasohibin 1)
- NTN1 (netrin 1)
- VEGFB (vascular endothelial growth factor B)
- IL13RA1 (interleukin 13 receptor subunit alpha 1)
- ABCG2 (ATP binding cassette subfamily G member 2 (JR blood group))
- ADAMTS9 (ADAM metallopeptidase with thrombospondin type 1 motif 9)
- CITED2 (Cbp/p300 interacting transactivator with ED-rich tail 2)
- CD4 (CD4 molecule)
- EPHB6 (EPH receptor B6)
- CCL23 (C-C motif chemokine ligand 23)
- KERA (keratocan)
- KRT12 (keratin 12)
- PGF (placental growth factor)
- TIMP3 (TIMP metallopeptidase inhibitor 3)
- COL4A2 (collagen type IV alpha 2 chain)
- CCL3 (C-C motif chemokine ligand 3)
- AOC3 (amine oxidase copper containing 3)
- MIF (macrophage migration inhibitory factor)
- RPL5 (ribosomal protein L5)
- CXCL9 (C-X-C motif chemokine ligand 9)
- VGF (VGF nerve growth factor inducible)
- NT5C2 (5'-nucleotidase, cytosolic II)
- NRP2 (neuropilin 2)
- CMKLR1 (chemerin chemokine-like receptor 1)
- ADCY8 (adenylate cyclase 8)
- CXCL10 (C-X-C motif chemokine ligand 10)
- ARF1 (ARF GTPase 1)
- EPHA3 (EPH receptor A3)
- MMP3 (matrix metallopeptidase 3)
- MMP7 (matrix metallopeptidase 7)
- CXCL12 (C-X-C motif chemokine ligand 12)
- CXCL8 (C-X-C motif chemokine ligand 8)
- ANG (angiogenin)
- TNF (tumor necrosis factor)
- NEO1 (neogenin 1)
- ALDH3A1 (aldehyde dehydrogenase 3 family member A1)
- S100A8 (S100 calcium binding protein A8)
- HRG (histidine rich glycoprotein)
- BCOR (BCL6 corepressor)
- HSH2D (hematopoietic SH2 domain containing)
- HPSE (heparanase)
- HSP90AB1 (heat shock protein 90 alpha family class B member 1)
- CD68 (CD68 molecule)
- VSX2 (visual system homeobox 2)
- EPHA1 (EPH receptor A1)
- RIPK2 (receptor interacting serine/threonine kinase 2)
- FHL2 (four and a half LIM domains 2)
- LDHA (lactate dehydrogenase A)
- CCL20 (C-C motif chemokine ligand 20)
- PDGFB (platelet derived growth factor subunit B)
- KRT4 (keratin 4)
- DCN (decorin)
- PPARG (peroxisome proliferator activated receptor gamma)
- FMOD (fibromodulin)
- LGALS9 (galectin 9)
- TLR4 (toll like receptor 4)
- CCR3 (C-C motif chemokine receptor 3)
- EDA (ectodysplasin A)
- CD34 (CD34 molecule)
- CASP3 (caspase 3)
- TIMP2 (TIMP metallopeptidase inhibitor 2)
- SSTR3 (somatostatin receptor 3)
- CCL2 (C-C motif chemokine ligand 2)
- RNGTT (RNA guanylyltransferase and 5'-phosphatase)
- EEF1A1P6 (eukaryotic translation elongation factor 1 alpha 1 pseudogene 6)
- DNTT (DNA nucleotidylexotransferase)
- NHERF1 (NHERF family PDZ scaffold protein 1)
- THBS2 (thrombospondin 2)
- ATN1 (atrophin 1)
- EFNA1 (ephrin A1)
- KRT14 (keratin 14)
- HMGA2 (high mobility group AT-hook 2)
- GJB2 (gap junction protein beta 2)
- S100A9 (S100 calcium binding protein A9)
- TIMP4 (TIMP metallopeptidase inhibitor 4)
- FPR1 (formyl peptide receptor 1)
- SIX3 (SIX homeobox 3)
- FPR2 (formyl peptide receptor 2)

Gene list: corneal neovascularization
